CRY1 (cryptochrome circadian regulator 1) (part 1 of 2)
Homo sapiens, GTRD 20.06

Method: at least one ChIP-seq meta-cluster of the factor in the promoter, -1000 to +100 bp from the transcription start site

Bound genes (5233):
A1BG AACS AAGAB AAMP AANAT AARSD1 AATBC AATF ABAT ABCA13 ABCA17P ABCA2 ABCA4 ABCA7 ABCA8 ABCB6 ABCB9 ABCC1 ABCC12 ABCC3 ABCC6 ABCC8 ABCD3 ABCG1 ABHD1
ABHD10 ABHD17A ABHD2 ABHD6 ABLIM3 ABR ABRACL ABTB1 ABTB2 AC000035.1 AC002398.2 AC002470.1 AC004160.1 AC004528.1 AC004817.2 AC004830.2 AC004854.2 AC004869.2 AC004895.1 AC005005.3 AC005225.1 AC005225.3 AC005332.1 AC005342.1 AC005342.2
AC005540.1 AC005609.2 AC005618.2 AC005726.1 AC005726.2 AC006115.1 AC006213.2 AC006449.2 AC006487.2 AC007029.1 AC007100.1 AC007114.2 AC007220.1 AC007795.1 AC007881.3 AC008079.1 AC008083.4 AC008280.3 AC008413.2 AC008537.4 AC008667.1 AC008734.2 AC008735.1 AC008735.4 AC008743.1
AC008760.2 AC008825.1 AC009065.1 AC009065.7 AC009102.2 AC009119.2 AC009133.2 AC009137.2 AC009154.1 AC009163.4 AC009242.1 AC009630.2 AC009686.2 AC009720.1 AC009955.3 AC009970.1 AC010319.4 AC010485.1 AC010745.2 AC010969.1 AC010976.1 AC011455.1 AC011461.1 AC011495.3 AC011498.3
AC011511.3 AC011518.1 AC011676.1 AC011747.2 AC012360.2 AC012467.1 AC012615.1 AC012676.1 AC012676.3 AC013448.1 AC013553.4 AC015845.2 AC015871.4 AC015909.3 AC015936.2 AC016907.2 AC017104.1 AC018495.1 AC018558.1 AC018653.1 AC018695.2 AC018695.4 AC018716.1 AC018752.1 AC018761.3
AC018767.1 AC019131.1 AC020658.5 AC020913.1 AC021016.3 AC022164.1 AC022441.1 AC023511.1 AC023813.1 AC024267.3 AC024559.1 AC024884.2 AC025183.3 AC026202.2 AC026202.3 AC026471.5 AC026495.1 AC026740.1 AC027449.1 AC027644.3 AC027682.2 AC027682.3 AC027688.2 AC032019.1 AC044873.1
AC053503.5 AC063919.1 AC063926.1 AC064805.1 AC064874.1 AC067930.3 AC068418.1 AC068473.2 AC068473.5 AC068831.6 AC068898.1 AC068898.2 AC068993.2 AC069079.1 AC073176.1 AC073283.1 AC073316.1 AC073578.2 AC073610.2 AC073957.2 AC074032.1 AC074050.4 AC078852.2 AC079075.1 AC079313.2
AC079336.4 AC083843.2 AC084125.3 AC084125.4 AC087284.1 AC087289.5 AC090286.1 AC090360.1 AC090844.2 AC090912.1 AC091027.2 AC091053.1 AC091153.2 AC091180.3 AC091564.2 AC091564.5 AC091729.2 AC092070.4 AC092139.1 AC092171.2 AC092447.4 AC092746.1 AC092902.2 AC093074.1 AC093248.1
AC093424.1 AC093512.1 AC093523.1 AC093620.1 AC096920.1 AC097641.2 AC099520.2 AC099681.2 AC103764.1 AC103858.1 AC104129.1 AC104534.1 AC104564.3 AC105105.3 AC105180.1 AC105219.2 AC105219.3 AC106037.2 AC108058.1 AC108134.2 AC108727.2 AC108868.1 AC110285.4 AC110769.2 AC111182.1
AC112211.1 AC112503.1 AC113189.3 AC114781.2 AC116025.2 AC120498.2 AC121761.2 AC122710.1 AC124057.1 AC124283.1 AC124301.1 AC127029.2 AC127496.5 AC128687.2 AC131212.1 AC132872.2 AC134312.3 AC136489.1 AC137630.3 AC137735.1 AC137894.1 AC138028.3 AC145207.1 AC147651.3 AC148476.1
AC211476.2 AC244250.1 AC245060.2 ACAA1 ACACA ACADVL ACAN ACAP1 ACCS ACD ACE ACHE ACKR5 ACLY ACMSD ACO2 ACOT11 ACOT2 ACOT6 ACOX3 ACOXL ACP1 ACP2 ACRBP ACSBG1
ACSF2 ACSS2 ACTB ACTE1P ACTG1P16 ACTG2 ACTMAP ACTN1 ACTN2 ACTN4 ACTR10 ACTR1A ACTR1B ACTR3 ACVR2A ACVRL1 ACY1 AD000671.3 ADA ADAD2 ADAM15 ADAMTS10 ADAMTS12 ADAMTS16-AS1 ADAMTS7P1
ADAMTS7P3 ADAMTSL3 ADAMTSL5 ADAP1 ADARB1 ADCK5 ADCY1 ADCY3 ADCY4 ADCY6 ADCY9 ADCYAP1R1 ADD1 ADGRB1 ADGRB2 ADGRD1 ADGRD2 ADGRE5 ADGRG1 ADGRG5 ADIPOQ ADNP2 ADORA1 ADORA2A ADORA2A-AS1
ADORA3 ADPRHL1 ADRA2B ADRB1 ADSL ADSS1 ADTRP AEBP1 AFAP1L1 AFAP1L2 AFDN AGBL2 AGL AGPAT3 AGPAT4 AHNAK AHNAK2 AHRR AIFM3 AIG1P1 AIMP2 AIP AJAP1 AK1 AK2
AK6 AKAP1 AKAP13 AKNA AKR1A1 AKR1E2 AKT1S1 AKT2 AL008638.1 AL008638.3 AL008721.2 AL021153.1 AL021707.4 AL022323.5 AL022328.3 AL031663.3 AL031710.2 AL035404.2 AL049536.1 AL096814.1 AL117328.2 AL121761.1 AL121772.3 AL121906.1 AL133481.3
AL136131.2 AL136304.1 AL136982.7 AL137078.1 AL138760.1 AL138962.1 AL139130.1 AL139241.1 AL139246.4 AL139288.1 AL139317.3 AL139420.2 AL157414.1 AL158071.4 AL158071.5 AL161668.4 AL161756.1 AL162231.2 AL162431.1 AL162713.1 AL353803.2 AL354674.1 AL354861.3 AL355306.2 AL355483.3
AL356488.2 AL357078.1 AL359091.3 AL359091.5 AL359475.1 AL389889.1 AL391421.1 AL391869.1 AL391988.1 AL445218.1 AL445471.2 AL445490.1 AL450267.1 AL450306.1 AL450426.1 AL451042.1 AL451085.1 AL512310.9 AL512604.3 AL513218.1 AL589684.1 AL590438.1 AL591721.1 AL592114.3 AL592166.1
AL592464.2 AL603832.1 AL645608.8 AL671710.1 AL772155.1 AL807752.3 ALDH18A1 ALDH1A2 ALDH1L1 ALDH3A1 ALDH3B1 ALDH6A1 ALDOA ALDOC ALG1 ALG12 ALG1L10P ALG1L5P ALK ALKBH3 ALMS1P1 ALOX12B ALPK3 ALS2CL AMIGO1
AMN AMOT AMOTL1 AMPD2 AMPH AMZ1 AMZ2 ANAPC11 ANAPC16 ANAPC2 ANGEL1 ANK2 ANKIB1 ANKLE2 ANKMY1 ANKMY2 ANKRD11-AS2 ANKRD12 ANKRD13B ANKRD13D ANKRD16 ANKRD2 ANKRD20A8P ANKRD24 ANKRD29
ANKRD34B ANKRD55 ANKRD55-AS1 ANKS3 ANKS6 ANO10 ANO2 ANO7 ANO9 ANP32A ANP32E ANXA13 ANXA2 ANXA6 AOAH AOC4P AP000240.1 AP000347.2 AP000350.7 AP000721.2 AP000919.4 AP001120.1 AP001198.2 AP001208.1 AP001266.1
AP001363.2 AP001469.2 AP001626.1 AP001972.2 AP002761.4 AP002807.1 AP003068.1 AP003174.2 AP003419.2 AP005131.6 AP005137.2 AP005264.1 AP006621.2 AP1B1 AP1B1P1 AP2A1 AP2M1 AP2S1 AP3B2 AP3D1 AP3S1 AP4B1 AP4M1 AP5S1 AP5Z1
APBA1 APBB1 APBB2 APC APC2 APEH APEX1 APIP APLF APLNR APOBEC3F APOL1 APOLTP APPBP2 APRT AQP3 ARAP1 ARC AREL1 ARFGAP1 ARFGAP3 ARFIP2 ARFRP1 ARHGAP15 ARHGAP17
ARHGAP22 ARHGAP23 ARHGAP27 ARHGAP28 ARHGAP33 ARHGAP39 ARHGAP8 ARHGDIG ARHGEF1 ARHGEF11 ARHGEF16 ARHGEF2-AS2 ARHGEF25 ARHGEF33 ARHGEF38 ARIH2 ARL8A ARMC6 ARMH1 ARNT2 ARNT2-AS3 ARNT2-DT ARPIN ARRB1 ARRB2
ARRDC1 ARRDC4 ARSA ARSG ARVCF ASAP1 ASAP2 ASB1 ASB13 ASB14 ASB7 ASCC2 ASIC1 ASIC4 ASL ASPDH ASPG ASPH ASPHD2 ASPSCR1 ASS1P9 ASXL1 ATAD1 ATF7IP2 ATG12
ATG16L2 ATG2A ATG3 ATG5 ATL1 ATL3 ATN1 ATOSA ATP11A ATP13A2 ATP13A4 ATP1A1 ATP1A3 ATP2A1 ATP2A1-AS1 ATP2A2 ATP2A3 ATP2B2 ATP2B3 ATP4A ATP5MC1 ATP5PD ATP6V0A2 ATP6V0D1 ATP6V1B1
ATP6V1C1 ATP6V1E2 ATP8B2 ATP8B3 ATP9A ATP9B ATPAF2 ATPSCKMT ATXN10 ATXN7L1 ATXN7L3 AURKB AURKC AVL9 AVPI1 AVPR1A AVPR2 AWAT2 AXIN2 B3GALT4 B3GNT2 B3GNT8 B4GALT2 BACH2 BAG1
BAG3 BAG6 BAHCC1 BAIAP2 BAIAP3 BAZ2B BBC3 BBOF1 BBS2 BCAM BCAN-AS2 BCAR1 BCAR3 BCAS3 BCCIP BCKDHA BCL11A BCL2L11 BCL2L13 BCL3 BCL7C BCR BDH1 BEAN1 BECN1
BEGAIN BEST4 BFSP1 BHLHE40 BHLHE41 BICC1 BICDL1 BICDL2 BICRAL BIN3 BIRC5 BLACE BLOC1S3 BLTP2 BLVRB BMERB1 BMP1 BMPER BOC BPI BPIFB1 BPIFB3 BPIFB4 BPTF BRAP
BRAT1 BRCA2 BRD1 BRD2 BRD3 BRD9 BRF1 BRICD5 BRME1 BRMS1 BRWD1P3 BSN BTBD17 BTBD2 BTD BTG4 BUD23 BX072579.2 BX284668.6 BX322557.1 BX322559.1 BX323046.1 BZW2 C10orf105 C10orf62
C10orf88 C10orf90 C11orf24 C11orf98P3 C15orf62 C16orf89 C17orf67 C19orf47 C1orf167 C1orf56 C1QTNF1 C1QTNF2 C1QTNF6 C1R C1RL C2 C21orf58 C2orf48 C3orf52 C3orf70 C5orf47 C6orf141 C8orf17 C8orf44 C8orf74
CA10 CA9 CABIN1 CABLES1 CABP2 CABP7 CACFD1 CACHD1 CACNA1G CACNA1H CACNA1I CACNA2D4 CACNB1 CACNB2 CACNG1 CACNG7 CACTIN CAD CADM1 CADM2 CADM4 CALB2 CALD1 CALM2 CALN1
CAMK2B CAMK2G CAMKK1 CAMKMT CAMSAP1 CAMSAP2 CAND2 CANT1 CAPN13 CAPN2 CAPN7 CAPN8 CAPZA2 CARD10 CARD11 CARD14 CARD9 CARMIL3 CARS2 CASC3 CASKIN2 CASP8 CASTOR1 CATSPER2P2 CATSPERG
CATSPERQ CAVIN2 CAVIN3 CBFA2T3 CBLN3 CBX3 CBX7 CC2D1A CC2D1B CCDC107 CCDC125 CCDC137 CCDC138 CCDC140 CCDC146 CCDC157 CCDC159 CCDC163 CCDC170 CCDC18 CCDC187 CCDC30 CCDC33 CCDC40 CCDC57
CCDC66 CCDC78 CCDC80 CCDC88B CCDC97 CCDC9B CCKBR CCL19 CCL27 CCL5-AS1 CCM2 CCNB2 CCND3P1 CCNP CCNY CCNYL2 CCT5 CD163 CD207 CD22 CD276 CD300A CD36 CD5 CD63
CD63-AS1 CD7 CD72 CD79B CD81 CD82-AS1 CD9 CDC20 CDC20-DT CDC20B CDC37L1-DT CDC45 CDC50A CDCA3 CDCA7L CDCP1 CDH23 CDH23-AS1 CDH24 CDH3 CDH4-AS1 CDHR2 CDIP1 CDK10 CDK12
CDK13 CDK14 CDK18 CDK4 CDK5RAP3 CDKL1 CDKN1C CDKN2C CDONP1 CDS2 CDT1 CEACAM7 CEBPB CECR2 CELA1 CELF4 CELF6 CELSR1 CELSR2 CELSR3 CENATAC CENPS CENPS-CORT CEP112 CEP131
CEP192 CEP85 CEP89 CERK CEROX1 CES2 CES3 CES4A CETP CFAP100 CFAP100-DT CFAP119 CFAP184-OT1 CFAP20 CFAP410 CFAP43 CFAP46 CFAP91 CFAP97D2 CFL1P1 CGREF1 CHAC1 CHADL CHAF1A CHAMP1
CHAT CHCT1 CHD5 CHD7 CHD9NB CHFR CHIAP2 CHILL1 CHKB CHMP6 CHN2 CHODL CHP1 CHRM1-AS1 CHRM4 CHRNA4 CHRNA7 CHRNB2 CHRNG CHST10 CHST12 CHTF18 CHTOP CIC CIDECP1
CIITA CIMIP2B CIRBP CITED1 CIZ1 CKLF CKLF-CMTM1 CLASRP CLCN2 CLCN6 CLCN7 CLDN10 CLDN3 CLDND2 CLEC12B CLEC16A CLEC3A CLIC3 CLIP2 CLK3 CLPS CLPTM1L CLPX CLSTN3 CLTA
CLTCL1 CLUH CLUHP3 CLXN CMIP CNDP2 CNGA4 CNGB1 CNKSR1 CNNM2 CNNM3 CNOT12 CNOT3 CNP CNPPD1 CNRIP1 CNTFR CNTFR-AS1 CNTLN CNTN2 COASY COG4 COL14A1 COL16A1 COL18A1-AS1
COL1A1 COL20A1 COL21A1 COL22A1 COL27A1 COL2A1 COL4A1 COL5A1 COL6A2 COL6A4P1 COL7A1 COL8A2 COL9A2 COLEC11 COLQ COMMD10 COMMD8 COMT COPG1 COPS5 COPS7B COPS9 COPZ2 COQ6 CORO1B
CORO2B CORO6 CORO7 COX14 COX19 COX8C COXFA4 COXFA4L2 CPAMD8 CPEB1 CPED1 CPNE1 CPNE2 CPNE6 CPNE7 CPNE8 CPSF1 CPT1B CPT1C CPVL CPVL-AS2 CPXCR1 CPXM2 CRACR2A CRAMP1
CREB3 CREB3L4 CREB5 CREBBP CREBRF CRELD1 CRELD2 CRHR1 CRIP2 CRKL CRMP1 CROCC CROCCP3 CRTC2 CRTC3 CRY1 CRY2 CRYAB CRYBB2P1 CRYBG2 CSDE1 CSF1R CSF2RA CSF2RB CSF3R
CSH2 CSHL1 CSMD2 CSMD2-AS1 CSNK1D CSNK1E CSPG4P13 CSRP1 CSTP1 CT75 CTBP1 CTBP2 CTDP1 CTDSP1 CTDSP2 CTNNA2 CTNNB1 CTNND1 CTPS1 CTSA CTSB CTSH CTXN3 CU104787.1 CUEDC1
CUL4A CUTA CX3CL1 CYB561 CYB5R2 CYB5R5 CYFIP1 CYGB CYMP CYP11B1 CYP17A1 CYP1B1 CYP1B1-AS1 CYP26A1 CYP27B1 CYP2AB1P CYP2D6 CYP2D8P CYP2G1P CYP2W1 CYP51A1 CYP51A1-AS1 CYRIB CYTH1 CYTH3
CZIB CZIB-DT D2HGDH DAAM1 DALRD3 DAO DAPK1 DAPK2 DAPK2-AS1 DAPL1 DAPP1 DAZAP1 DBH DBH-AS1 DBNL DBP DCAF10 DCAF4 DCAF6 DCAF7 DCAKD DCP1B DCST2 DCTN1 DCTN4
DCUN1D2 DCUN1D4 DCXR DCXR-DT DDB1 DDC DDHD1 DDI2 DDIT4 DDR1 DDX10P2 DDX20 DDX41 DDX49 DDX5 DDX51 DDX54 DDX55 DEAF1 DEFA5 DENND1C DENND3 DENND4B DEPDC5 DERL2
DERL3 DESI1 DET1 DFFB DGCR2 DGCR8 DGKB DGKD DGKE DGKZ DHCR24 DHDDS DHH-AS1 DHPS DHRS1 DHRS11 DHRS2 DHRS4L1 DHRS7 DHX30 DHX34 DHX37 DHX38 DHX40 DHX57
DHX58 DHX8 DIABLO DIAPH1 DIAPH1-AS1 DIO3OS DIP2A DIRC3 DISP3 DIXDC1 DKC1 DLAT DLEC1 DLEC1P1 DLG2 DLG4 DLG5 DLGAP1 DLGAP1-AS4 DLGAP2-AS1 DLK1 DLK2 DLL1 DLST DLX1
DMAP1 DMPK DMTN DNAAF5 DNAH1 DNAH17 DNAI1 DNAI2 DNAJA3 DNAJA4 DNAJB5 DNAJB8 DNAJC10 DNAJC17 DNAJC19P2 DNAJC2 DNAJC5G DNASE1 DNASE1L3 DNHD1 DNLZ DNM1 DNMT3A DNPEP DNTTIP1
DOCK1 DOCK6 DOK4 DOT1L DPCD DPEP1 DPF1 DPF3 DPH7 DPM1 DPP7 DPP9 DPP9-AS1 DPY19L2P1 DPY19L2P3 DPYS DPYSL2 DPYSL3 DRC11 DRC7 DRD2 DRG1 DRG2 DSP DSP-AS1
DSTNP2 DTNB DTX1 DUOX2 DUS1L DUSP28 DUSP8 DVL1 DVL2 DXO DYNC1LI2 E2F5 E4F1 EBLN3P EBNA1BP2 ECE2 ECEL1 ECH1 ECHDC2 ECSIT EDC4 EDEM1 EEF1A2 EEF1D EEIG1
EFEMP2 EFNA4 EFNA4-EFNA3 EFR3B EFTUD2 EGFL7 EGLN2 EHF EHMT1 EHMT2 EHMT2-AS1 EIF1 EIF2AK1 EIF2AK3 EIF2B1 EIF2B3 EIF3B EIF3I EIF3M EIF4E EIF4E3 EIF4EBP1 EIF4G1 EIF4G2 EIF5A2
EIF6 EIPR1 ELFN1 ELK1 ELK1P1 ELMO1 ELMO2 ELMOD1 ELOBP4 ELOVL1 ELOVL2-AS1 ELOVL7 ELSPBP1 EMC1 EMC10 EMC2 EME1 EME2 EMID1 EMILIN1 EML2 EML3 ENC1 ENDOV ENG
ENGASE ENKUR ENO2 ENOSF1 ENOX1 ENPP6 ENPP7 ENSG00000122872 ENSG00000124224 ENSG00000128438 ENSG00000130703 ENSG00000137843 ENSG00000146521 ENSG00000159216 ENSG00000166104 ENSG00000166748 ENSG00000166984 ENSG00000168129 ENSG00000168746 ENSG00000174403 ENSG00000175170 ENSG00000176222 ENSG00000176912 ENSG00000178636 ENSG00000180221
ENSG00000181135 ENSG00000181222 ENSG00000182109 ENSG00000182351 ENSG00000182912 ENSG00000183239 ENSG00000186047 ENSG00000188365 ENSG00000188460 ENSG00000196096 ENSG00000196295 ENSG00000197099 ENSG00000197912 ENSG00000198454 ENSG00000198788 ENSG00000198948 ENSG00000199691 ENSG00000199730 ENSG00000201583 ENSG00000203706 ENSG00000204188 ENSG00000204434 ENSG00000204529 ENSG00000204584 ENSG00000205424
ENSG00000205622 ENSG00000205716 ENSG00000205794 ENSG00000206120 ENSG00000211643 ENSG00000211673 ENSG00000211682 ENSG00000213080 ENSG00000213133 ENSG00000213204 ENSG00000213279 ENSG00000213368 ENSG00000213393 ENSG00000213433 ENSG00000213513 ENSG00000213673 ENSG00000213987 ENSG00000214265 ENSG00000214301 ENSG00000214657 ENSG00000215117 ENSG00000215179 ENSG00000215440 ENSG00000215478 ENSG00000215512
ENSG00000215881 ENSG00000216621 ENSG00000217527 ENSG00000217801 ENSG00000218018 ENSG00000221857 ENSG00000222439 ENSG00000222496 ENSG00000223473 ENSG00000223503 ENSG00000223519 ENSG00000223528 ENSG00000223538 ENSG00000223734 ENSG00000223825 ENSG00000223841 ENSG00000223948 ENSG00000224078 ENSG00000224086 ENSG00000224097 ENSG00000224110 ENSG00000224277 ENSG00000224307 ENSG00000224311 ENSG00000224361
ENSG00000224388 ENSG00000224426 ENSG00000224430 ENSG00000224441 ENSG00000224579 ENSG00000224614 ENSG00000224666 ENSG00000224888 ENSG00000224911 ENSG00000225126 ENSG00000225275 ENSG00000225347 ENSG00000225360 ENSG00000225365 ENSG00000225370 ENSG00000225402 ENSG00000225413 ENSG00000225447 ENSG00000225506 ENSG00000225521 ENSG00000225720 ENSG00000225741 ENSG00000225762 ENSG00000225851 ENSG00000226028
ENSG00000226036 ENSG00000226040 ENSG00000226066 ENSG00000226074 ENSG00000226142 ENSG00000226212 ENSG00000226468 ENSG00000226510 ENSG00000226558 ENSG00000227036 ENSG00000227081 ENSG00000227110 ENSG00000227203 ENSG00000227432 ENSG00000227508 ENSG00000227513 ENSG00000227538 ENSG00000227718 ENSG00000227910 ENSG00000227953 ENSG00000228050 ENSG00000228201 ENSG00000228242 ENSG00000228252 ENSG00000228293
ENSG00000228350 ENSG00000228829 ENSG00000228903 ENSG00000228948 ENSG00000228953 ENSG00000228974 ENSG00000229023 ENSG00000229390 ENSG00000229455 ENSG00000229497 ENSG00000229530 ENSG00000229593 ENSG00000229758 ENSG00000230026 ENSG00000230061 ENSG00000230140 ENSG00000230185 ENSG00000230280 ENSG00000230457 ENSG00000230465 ENSG00000230482 ENSG00000230617 ENSG00000230690 ENSG00000230796 ENSG00000230914
ENSG00000230952 ENSG00000230994 ENSG00000231232 ENSG00000231331 ENSG00000231466 ENSG00000231467 ENSG00000231593 ENSG00000231703 ENSG00000231770 ENSG00000231906 ENSG00000231922 ENSG00000231933 ENSG00000232022 ENSG00000232121 ENSG00000232249 ENSG00000232457 ENSG00000232467 ENSG00000232480 ENSG00000232600 ENSG00000232633 ENSG00000232815 ENSG00000232903 ENSG00000232909 ENSG00000232983 ENSG00000233037
ENSG00000233203 ENSG00000233268 ENSG00000233457 ENSG00000233613 ENSG00000233695 ENSG00000233806 ENSG00000233827 ENSG00000233937 ENSG00000233974 ENSG00000234279 ENSG00000234311 ENSG00000234382 ENSG00000234406 ENSG00000234436 ENSG00000234457 ENSG00000234521 ENSG00000234569 ENSG00000235050 ENSG00000235064 ENSG00000235120 ENSG00000235370 ENSG00000235491 ENSG00000235571 ENSG00000235647 ENSG00000235655
ENSG00000235912 ENSG00000235944 ENSG00000236200 ENSG00000236255 ENSG00000236261 ENSG00000236352 ENSG00000236514 ENSG00000236533 ENSG00000236540 ENSG00000236591 ENSG00000236717 ENSG00000236762 ENSG00000237004 ENSG00000237042 ENSG00000237118 ENSG00000237121 ENSG00000237138 ENSG00000237194 ENSG00000237274 ENSG00000237517 ENSG00000237590 ENSG00000237653 ENSG00000237753 ENSG00000237848 ENSG00000237864
ENSG00000237945 ENSG00000238166 ENSG00000238199 ENSG00000238268 ENSG00000238290 ENSG00000239332 ENSG00000240219 ENSG00000240338 ENSG00000241621 ENSG00000242001 ENSG00000242147 ENSG00000242324 ENSG00000242444 ENSG00000242598 ENSG00000242686 ENSG00000242759 ENSG00000242849 ENSG00000243766 ENSG00000244649 ENSG00000244723 ENSG00000245526 ENSG00000245662 ENSG00000245750 ENSG00000246100 ENSG00000246334
ENSG00000246575 ENSG00000246596 ENSG00000247324 ENSG00000247699 ENSG00000248590 ENSG00000248613 ENSG00000248861 ENSG00000248878 ENSG00000248916 ENSG00000248996 ENSG00000249283 ENSG00000249307 ENSG00000249311 ENSG00000249319 ENSG00000249679 ENSG00000249740 ENSG00000249830 ENSG00000249888 ENSG00000249898 ENSG00000250106 ENSG00000250174 ENSG00000250244 ENSG00000250282 ENSG00000250407 ENSG00000250474
ENSG00000250522 ENSG00000250560 ENSG00000250576 ENSG00000250771 ENSG00000250933 ENSG00000250938 ENSG00000251012 ENSG00000251184 ENSG00000251196 ENSG00000251273 ENSG00000251461 ENSG00000251463 ENSG00000251548 ENSG00000252190 ENSG00000253111 ENSG00000253126 ENSG00000253258 ENSG00000253266 ENSG00000253348 ENSG00000253410 ENSG00000253413 ENSG00000253415 ENSG00000253445 ENSG00000253553 ENSG00000253563
ENSG00000253590 ENSG00000253633 ENSG00000253695 ENSG00000253798 ENSG00000253841 ENSG00000253874 ENSG00000253929 ENSG00000253945 ENSG00000253963 ENSG00000254037 ENSG00000254140 ENSG00000254223 ENSG00000254247 ENSG00000254275 ENSG00000254286 ENSG00000254518 ENSG00000254618 ENSG00000254706 ENSG00000254887 ENSG00000255085 ENSG00000255091 ENSG00000255121 ENSG00000255182 ENSG00000255292 ENSG00000255313
ENSG00000255339 ENSG00000255508 ENSG00000255664 ENSG00000255669 ENSG00000255730 ENSG00000255776 ENSG00000255947 ENSG00000255949 ENSG00000255966 ENSG00000256151 ENSG00000256377 ENSG00000256417 ENSG00000256725 ENSG00000256756 ENSG00000256790 ENSG00000256804 ENSG00000256902 ENSG00000256966 ENSG00000256984 ENSG00000257048 ENSG00000257060 ENSG00000257289 ENSG00000257539 ENSG00000257599 ENSG00000258077
ENSG00000258082 ENSG00000258086 ENSG00000258120 ENSG00000258477 ENSG00000258566 ENSG00000258568 ENSG00000258569 ENSG00000258623 ENSG00000258624 ENSG00000258653 ENSG00000258691 ENSG00000258741 ENSG00000258790 ENSG00000258915 ENSG00000258917 ENSG00000258967 ENSG00000258989 ENSG00000259093 ENSG00000259115 ENSG00000259155 ENSG00000259157 ENSG00000259215 ENSG00000259227 ENSG00000259239 ENSG00000259316
ENSG00000259349 ENSG00000259370 ENSG00000259413 ENSG00000259474 ENSG00000259515 ENSG00000259580 ENSG00000259642 ENSG00000259675 ENSG00000259788 ENSG00000259832 ENSG00000259854 ENSG00000260159 ENSG00000260233 ENSG00000260340 ENSG00000260357 ENSG00000260493 ENSG00000260657 ENSG00000260674 ENSG00000260729 ENSG00000260778 ENSG00000260861 ENSG00000260870 ENSG00000260991 ENSG00000261054 ENSG00000261067
ENSG00000261080 ENSG00000261202 ENSG00000261226 ENSG00000261420 ENSG00000261424 ENSG00000261448 ENSG00000261606 ENSG00000261884 ENSG00000262008 ENSG00000262408 ENSG00000262660 ENSG00000262670 ENSG00000262777 ENSG00000263453 ENSG00000263585 ENSG00000263963 ENSG00000264187 ENSG00000264589 ENSG00000264659 ENSG00000264714 ENSG00000264813 ENSG00000264860 ENSG00000264920 ENSG00000265261 ENSG00000265408
ENSG00000265451 ENSG00000265453 ENSG00000266120 ENSG00000266155 ENSG00000266184 ENSG00000266227 ENSG00000266397 ENSG00000266899 ENSG00000266969 ENSG00000266978 ENSG00000267048 ENSG00000267129 ENSG00000267148 ENSG00000267182 ENSG00000267191 ENSG00000267278 ENSG00000267409 ENSG00000267422 ENSG00000267426 ENSG00000267623 ENSG00000267630 ENSG00000267640 ENSG00000267691 ENSG00000267737 ENSG00000267748
ENSG00000267980 ENSG00000268153 ENSG00000268279 ENSG00000268336 ENSG00000268361 ENSG00000268564 ENSG00000268729 ENSG00000269403 ENSG00000269622 ENSG00000269667 ENSG00000269837 ENSG00000269954 ENSG00000270024 ENSG00000270110 ENSG00000270228 ENSG00000270244 ENSG00000270409 ENSG00000270762 ENSG00000270788 ENSG00000270993 ENSG00000271134 ENSG00000271173 ENSG00000271192 ENSG00000271474 ENSG00000271741
ENSG00000271810 ENSG00000271853 ENSG00000271880 ENSG00000272135 ENSG00000272172 ENSG00000272192 ENSG00000272387 ENSG00000272502 ENSG00000272734 ENSG00000272853 ENSG00000272933 ENSG00000273025 ENSG00000273084 ENSG00000273151 ENSG00000273154 ENSG00000273217 ENSG00000273259 ENSG00000273291 ENSG00000273407 ENSG00000274154 ENSG00000274214 ENSG00000274225 ENSG00000274272 ENSG00000274310 ENSG00000274356
ENSG00000274420 ENSG00000274468 ENSG00000274977 ENSG00000275480 ENSG00000276048 ENSG00000276362 ENSG00000276385 ENSG00000276388 ENSG00000276528 ENSG00000276675 ENSG00000276685 ENSG00000276949 ENSG00000277397 ENSG00000277527 ENSG00000277599 ENSG00000277764 ENSG00000277766 ENSG00000277826 ENSG00000278050 ENSG00000278144 ENSG00000278181 ENSG00000278330 ENSG00000278337 ENSG00000278408 ENSG00000278643
ENSG00000278650 ENSG00000278655 ENSG00000278708 ENSG00000278736 ENSG00000278822 ENSG00000278863 ENSG00000278928 ENSG00000278987 ENSG00000279026 ENSG00000279048 ENSG00000279091 ENSG00000279093 ENSG00000279113 ENSG00000279117 ENSG00000279152 ENSG00000279166 ENSG00000279204 ENSG00000279283 ENSG00000279326 ENSG00000279339 ENSG00000279382 ENSG00000279409 ENSG00000279444 ENSG00000279455 ENSG00000279484
ENSG00000279485 ENSG00000279520 ENSG00000279584 ENSG00000279608 ENSG00000279619 ENSG00000279637 ENSG00000279703 ENSG00000279713 ENSG00000279735 ENSG00000279865 ENSG00000279908 ENSG00000279930 ENSG00000280017 ENSG00000280028 ENSG00000280121 ENSG00000280180 ENSG00000280222 ENSG00000280225 ENSG00000280257 ENSG00000280312 ENSG00000280355 ENSG00000280431 ENSG00000280449 ENSG00000280607 ENSG00000280890
ENSG00000281873 ENSG00000281937 ENSG00000282413 ENSG00000282827 ENSG00000283117 ENSG00000283141 ENSG00000283234 ENSG00000283367 ENSG00000283411 ENSG00000283452 ENSG00000283602 ENSG00000283635 ENTHD1 ENTPD2 ENTPD6 ENTPD8 ENY2 EP300 EP400 EP400P1 EPAS1 EPB41L1 EPB41L3 EPB41L4B EPB41L5
EPB42 EPHA3 EPHA5-AS1 EPHB1 EPHB6 EPHX1 EPN1 EPN3 EPPK1 EPS8L1 EPS8L2 EPS8L3 EPX ERBB2 ERI3 ERI3-IT1 ERP29 ERRFI1 ERVK3-1 ERVMER34-1 ESPN ESPNL ESR2 ESYT1 ETV1
ETV3 EVI5L EVL EVPL EVPLL EXD1 EXD3 EXOC1L EXOC2 EXOC3L1 EXOC7 EXOSC10 EXOSC3 EXOSC5 EXTL3 F10 F11-AS1 FAAP100 FAAP24 FADS3 FADS6 FAHD1 FAM114A1 FAM117A FAM120A
FAM120B FAM131A FAM13C FAM161B FAM162A FAM170B FAM171A1 FAM171B FAM193B FAM20A FAM20C FAM219A FAM220A FAM222A-AS1 FAM234B FAM24B FAM53A FAM53B-AS1 FAM78B FAM89B FAM90A1 FANCA FANCD2 FAT3 FBF1
FBH1 FBLN1 FBN2 FBN3 FBRSL1 FBXL16 FBXL19 FBXL19-AS1 FBXL20 FBXL7 FBXO15 FBXO21 FBXO24 FBXO25 FBXO32 FBXO34 FBXO34-AS1 FBXO41 FBXO44 FBXO47 FBXO9 FCHO1 FCMR FDPS FEM1B
FENDRR FER1L4 FER1L5 FERMT2 FERMT3 FERRY3 FES FEZF1 FEZF1-AS1 FGD2 FGD3 FGF1 FGF12-AS1 FGFR1 FGFR3P2 FGFR4 FGR FHAD1 FHL3 FHOD1 FIBCD1 FICD FIRRM FITM2 FJX1
FKBP10 FKBP4 FKBP5 FLCN FLG-AS1 FLII FLNA FLNC FLT4 FLVCR2 FLYWCH1 FMNL1 FN3K FN3KRP FNDC11 FNIP1 FNTB FOXD1 FOXD2 FOXD2-AS1 FOXD3 FOXD3-AS1 FOXH1 FOXJ2 FOXJ3
FOXK1 FOXK2 FOXM1 FOXN3 FOXP1 FOXP3 FOXRED2 FOXS1 FPGS FREM1 FRMD4B FRMD6-AS1 FSCN1 FSCN2 FSTL1 FSTL3 FTCD FTSJ3 FUBP3 FUS FUZ FXYD1 FXYD5 FYTTD1 FZD8
G3BP1 G6PD GAA GAB1 GAB4 GABBR2 GABRE GACAT1 GAD1 GAD2 GADD45G GAK GAL3ST1 GAL3ST3 GALK1 GALM GALNT6 GALNT8 GALNT9 GALP GALR1 GALT GAMT GAN GANAB
GAPDH GAPDHS GAR1 GAR1-DT GAREM2 GAS7 GATB GATC GBA2 GCC2 GCDH GCGR GCK GCKR GCSHP2 GDF2 GDI1 GDNF GDPD5 GET4 GFAP GFUS GGA1 GGA3 GGCX
